hsa-miR-320b
Homo sapiens, Harmonizome dataset TargetScan Predicted Nonconserved microRNA Targets

Link: http://www.targetscan.org/cgi-bin/targetscan/vert_70/targetscan.cgi?mirg=hsa-miR-320b
Set type: microRNA
Association: target gene-microRNA associations predicted using nonconserved miRNA seed sequences
Measurement: association by computational motif search

Genes (535):
NAA15, CUTC, BNIP3, CPED1, ZNF214, DNER, FADD, PANX1, DMXL1, MAPDA, DDX54, KRTAP4-1, SMIM19, FAAP24, C6orf118, ALOX12, TRIM24, SMNDC1, SARNP, SERF1A, SERF1B, ZMYND11, SIRT4, PCGF1, ZNF677,
GSKIP, MED7, DSCC1, HHLA2, VEPH1, ETFA, MTRF1, ASAH2, MTRR, GCG, MFSD8, BAZ1A, ASAH2B, SHCBP1, PHTF2, UPK1B, SLCO3A1, MRPL22, CARINH, MLF1, MRAP2, RASGRP1, HADH, ZCCHC12, ARHGAP5,
CDCA3, CREBZF, VEZT, ALG13, PUS7, OGN, FBXO3, FAM89A, RAD51AP1, PSMA5, RPGR, PDLIM5, EPPIN, TMEM128, LRRC66, MC2R, HLA-DOA, YWHAH, POLR1C, GET4, PDPR, SNRPD3, SOAT1, FGB, MBIP,
NFATC3, PPIL6, ZNF705D, LEPR, BKGD, INSM2, ZWILCH, PHOSPHO1, DRC11, IL1RAP, LOC391003, KLF5, PRAMEF19, FRRS1L, MCOLN2, GNA13, STK26, EDEM1, ZNF813, ZNF670, BHLHE41, PPM1A, LOC81691, ZNF705A, CCDC17,
SPATA31D4, KIN, SPATA31D3, RTP1, BBS5, DBR1, RBM7, TSLIG1, TMEM98, IFIT2, BLOC1S5, PPHLN1, TPH1, NAT1, GJB4, NIP7, TXNIP, PICALM, LPL, MARK1, WDR19, MPPED2, FMN1, TMEM230, GLIPR2,
MRPL35, SEMA3A, GPD2, DPY30, TIGAR, ZNF780A, RFESD, PLPPR1, NOD2, HOXA5, FGL1, ANGEL1, RNF138, SLC46A2, ATP11A, SYT1, EYA1, DYNC2H1, AGBL4, TPM1, CLK1, GOPC, MANBA, RBP7, ZBTB21,
GPRASP1, LAMP2, SP100, CDIN1, SYTL4, IL12B, CLPX, HNRNPF, KBTBD3, USP25, LOC100506688, UTY, FBXO45, ZNF449, MAGI3, MTMR6, WNT10B, XRCC4, KLHL14, SLC9A2, C1QTNF9, IDI2, CEP120, DDX42, MUC2,
QKI, JMJD4, DIP2C, MORC3, ARHGAP28, SOWAHA, SNX4, OLFM3, NCBP1, BNC1, EPB41L4B, LOC100132146, CYP1A2, RASSF10, MT2A, ASB5, ZMYM5, TRPC5, MSL1, NIN, MCMDC2, EOGT, PPM1B, COX11, GABRA5,
TASOR2, TCAIM, EIF2D, CDK5RAP1, PUSL1, SUB1, TVP23A, ZNF22, SMAD9, STAT4, OTUD6B, ITGA4, DIPK1B, RGS10, SDHA, EIF3J, EMB, SYN3, LYSMD4, MRPS18B, JAK2, TDG, SKA1, TRIM52, AEN,
SERINC3, SPATA18, VCF2, MTFMT, RDH12, C5orf15, TMEM217, IFNW1, EPCIP, CANT1, SEPSECS, HLTF, PROSER2, UTP14C, EXO1, SLC16A14, WDR47, ZRANB2, ATP2C1, MAGEB1, ZFP90, TLCD5, XBP1, PEX12, PNN,
METAP2, TEX56P, CGA, ZNF267, SPIN4, ZNF223, GOLM1, CCPG1, COL24A1, POLR1B, TMEM100, TAF7, MYOF, TTPA, MAST4, SORCS2, C15orf61, CEP85, TTC14, ST7, CDCA7, IL31RA, PRSS16, PRR34, MPZL2,
STIL, NR2C2, TPR, KMT2E, DNAI7, TATDN2, VHL, LTB4R, PPP1R9A, AZIN1, FBXL14, TMED6, SPRYD4, RAD51, CREG1, LAIR1, BPNT1, LAPTM4A, GCNT4, PFKM, KRI1, LRATD2, ATG2B, OAZ2, NDUFS1,
LARS1, BNIP5, SYNE1, GCM2, SLC17A6, VXN, ADGRV1, RHOBTB1, ENAH, TRMT10A, YOD1, RRN3, KITLG, BAALC, MAPT, RBM45, ADH5, FBXW11, RBMS2, SREK1, KANK1, ELOC, RNPC3, CYTIP, SLC5A3,
MXD1, SLC39A8, CENPN, MBOAT1, GLRX, MIB1, TMEM144, IRAK3, COQ5, CX3CR1, SLC22A12, BCL2L11, SLC10A7, DISC1, HLA-DPA1, CDKL3, AGGF1, PDIK1L, MRO, NR3C2, RNASET2, DCK, ATP5PB, STRIP2, DMAC2,
SLC2A12, APTX, SMLR1, CFAP97, DTX3L, RASGRF1, PPP2R3A, HDAC9, ZNF367, SNTB1, B4GALT4, SYNCRIP, VSIG4, PCNP, UTP23, YPEL2, LRIT1, RIMKLB, SEPTIN2, DAG1, ORC5, ZNF425, TC2N, TMEM33, RBM41,
FCRL4, LINC02874, PABIR3, RBM25, GPCPD1, DCTN5, CBX3, DNAJC15, KIF14, RNF141, MTPAP, PNRC2, PLEKHG7, CASP3, PLS1, TMEM39A, ZNF343, GLUD1, CCDC149, HOXD1, ZNF671, KCNV1, GPR174, ABCF1, IL5RA,
INA, TNFRSF9, ST8SIA4, UTP6, LRPPRC, BHMT, RO60, MLIP, ARHGEF26, DYNC1I2, TNFRSF17, LDHAL6A, ELAPOR2, CMTM3, IGSF1, MAP1LC3B2, HASPIN, TOMM34, NT5C2, ICE1, ACBD3, VSIG10, MRTO4, DBF4, PPP1R12B,
VIPR1, TMEM255A, PXK, ELAC1, TFPI, ZNF281, PRTFDC1, JAM3, CLEC12B, ARL2BP, CDV3, RIOK3, LIX1L, CREB3L2, NCOR1, GRTP1, PHB1, OAS2, ATP13A3, WARS1, TAF5, BTBD1, CDS2, SEC22C, IRF2BP2,
TMPO, STAT3, PACRG, XAGE3, TMSB15A, WDR62, FYTTD1, RAPH1, MASTL, SRPRA, DUSP4, XRCC5, PATE3, C1RL, TOX, PDE6A, NBPF4, VPS8, MITF, LAMC1, VIRMA, WLS, RPS6KC1, ZNF146, CISD2,
ASPH, HECTD2, PARD3, TPM3, C12orf76, ZNF280B, RIPPLY3, SPINK5, RBMXL1, ZNF107, ATP9A, SLC15A5, PTGFRN, HHIPL1, CMTR2, DIPK1A, JMY, HKDC1, MEGF9, NELL2, LEPROTL1, CD274, LDB2, PGGHG, FJX1,
CCDC25, OCEL1, IRX2, KICS2, ANOS1, SDR9C7, ALDH6A1, CHEK1, TMEM123, GREB1, ARHGAP22, ZNF345, SCLY, TRIM42, PDE4DIP, FBXW8, PRSS35, NRP1, DAPL1, NCBP3, PRKCG, NFATC2IP, SLC30A7, IPO7, ZNF33A,
AK2, SMARCA5, AIMP1, NAA80, NCAPD3, CHRNA3, TMCO1, MTNAP1, FLJ44635, CD74
